Organism: Pseudomonas aeruginosa PAO1
Source: Gene Ontology annotations
Aspect: molecular function
Evidence codes: IBA biological aspect of ancestor

Genes annotated directly (1):
- PA2067 (hydrolase): enables, IBA

GO term: beta-phosphoglucomutase activity
Catalysis of the reaction: beta-D-glucose 1-phosphate = beta-D-glucose 6-phosphate.
Identifier: GO:0008801
Parent terms: is a intramolecular phosphotransferase activity
